Urokinase plasminogen activator surface receptor (PLAUR)
Therapeutic Target Database, successful target

Gene: PLAUR
Synonyms: Urokinase-type plasminogen activator receptor; Urokinase plasminogen activator receptor; Monocyte activation antigenMo3; CD87 antigen; CD87
Function: Plays a role in localizing and promoting plasmin formation. Mediates the proteolysis-independent signal transduction activation effects of U-PA. It is subject to negative-feedback regulation by U-PA which cleaves it into an inactive form. Acts as a receptor for urokinase plasminogen activator.

Drugs by highest clinical status
Approved: Ruxolitinib (inhibitor)
